Disease: Kleefstra syndrome
Species: Xenopus laevis
Database: Alliance of Genome Resources disease annotations
Description: A syndrome that is characterized by developmental delay and intellectual disability, severely limited or absent speech, and weak muscle tone.
Identifier: DOID:0080597
Parent terms: is a intellectual disability; is a congenital heart disease; is a syndrome; is a Craniofacial Abnormalities
Child terms with annotated genes: Kleefstra syndrome 1 (2); Kleefstra syndrome 2 (2)
Evidence codes: IEA electronic annotation

Associated genes (2):
- ehmt1.L (euchromatic histone-lysine N-methyltransferase 1 L homeolog): implicated via orthology, IEA based on EHMT1 (Hsa)
- ehmt1.S (euchromatic histone-lysine N-methyltransferase 1 S homeolog): implicated via orthology, IEA based on EHMT1 (Hsa)

Further genes annotated to more specific terms (2):
kmt2c.L, kmt2c.S
